impotence
Homo sapiens, Alliance of Genome Resources disease annotations

A sexual dysfunction that is characterized by persistent or recurrent inability to achieve or to maintain an erection during sexual activity.

Identifier: DOID:1875
Synonyms: erectile dysfunction; male impotence; male sexual impotence; sexual impotence
Parent terms: is a sexual dysfunction
Child terms with annotated genes: vasculogenic impotence (4)
Evidence codes: IAGP association of genotype and phenotype; IDA direct assay; IEA electronic annotation; IEP expression pattern

Associated genes (38):
- TNF (tumor necrosis factor): marker via orthology, IEA based on Tnf (Rno)
- PRKG1 (protein kinase cGMP-dependent 1): marker via orthology, IEA based on Prkg1 (Rno)
- CFL1 (cofilin 1): marker via orthology, IEA based on Cfl1 (Rno)
- MCAM (melanoma cell adhesion molecule): marker via orthology, IEA based on Mcam (Rno)
- NOS1 (nitric oxide synthase 1): implicated via orthology, IEA based on Nos1 (Rno)
- CNR1 (cannabinoid receptor 1): implicated via orthology, IEA based on Cnr1 (Rno)
- IGFBP3 (insulin like growth factor binding protein 3): implicated via orthology, IEA based on Igfbp3 (Rno)
- THBD (thrombomodulin): marker, IEP PMID:11596671
- DYNLL1 (dynein light chain LC8-type 1): implicated via orthology, IEA based on Dynll1 (Rno)
- AKT1 (AKT serine/threonine kinase 1): implicated via orthology, IEA based on Akt1 (Rno)
- FGF2 (fibroblast growth factor 2): implicated, IDA PMID:15758817
- EDN1 (endothelin 1): marker via orthology, IEA based on Edn1 (Rno)
- P2RY1 (purinergic receptor P2Y1): implicated via orthology, IEA based on P2ry1 (Rno)
- BCL2 (BCL2 apoptosis regulator): implicated via orthology, IEA based on Bcl2 (Rno)
- SIRT1 (sirtuin 1): marker via orthology, IEA based on Sirt1 (Rno)
- CCND1 (cyclin D1): marker via orthology, IEA based on Ccnd1 (Rno)
- EDNRA (endothelin receptor type A): marker via orthology, IEA based on Ednra (Rno)
- CASP3 (caspase 3): marker via orthology, IEA based on Casp3 (Rno)
- NOS2 (nitric oxide synthase 2): marker via orthology, IEA based on Nos2 (Rno)
- HDAC4 (histone deacetylase 4): marker, IEP PMID:24636283
- IL6 (interleukin 6): implicated via orthology, IEA based on Il6 (Rno)
- KDR (kinase insert domain receptor): marker via orthology, IEA based on Kdr (Rno)
- TGFB1 (transforming growth factor beta 1): marker via orthology, IEA based on Tgfb1 (Rno)
- PDE5A (phosphodiesterase 5A): implicated via orthology, IEA based on Pde5a (Rno)
- AGT (angiotensinogen): implicated via orthology, IEA based on Agt (Rno)
- NOS3 (nitric oxide synthase 3): marker via orthology, IEA based on Nos3 (Rno)
- P2RY2 (purinergic receptor P2Y2): implicated via orthology, IEA based on P2ry2 (Rno)
- AGER (advanced glycosylation end-product specific receptor): implicated via orthology, IEA based on Ager (Rno)
- BAD (BCL2 associated agonist of cell death): implicated via orthology, IEA based on Bad (Rno)
- BAX (BCL2 associated X, apoptosis regulator): marker via orthology, IEA based on Bax (Rno)
- CCND2 (cyclin D2): marker via orthology, IEA based on Ccnd2 (Rno)
- BCL2L1 (BCL2 like 1): implicated via orthology, IEA based on Bcl2l1 (Rno)
- XRCC1 (X-ray repair cross complementing 1): implicated, IAGP PMID:18582155
- GJA1 (gap junction protein alpha 1): marker via orthology, IEA based on Gja1 (Rno)
- GRK2 (G protein-coupled receptor kinase 2): implicated via orthology, IEA based on Grk2 (Rno)
- HDAC3 (histone deacetylase 3): marker via orthology, IEA based on Hdac3 (Rno)
- ADAMTSL2 (ADAMTS like 2): implicated via orthology, IEA based on Adamtsl2 (Mmu)
- FABP4 (fatty acid binding protein 4): marker via orthology, IEA based on Fabp4 (Rno)

Further genes annotated to more specific terms (3):
- ANGPT2 (angiopoietin 2)
- APOD (apolipoprotein D)
- TGFBR2 (transforming growth factor beta receptor 2)
